Set: VEZF1
Organism: Homo sapiens
Source: Harmonizome dataset JASPAR Predicted Human Transcription Factor Targets 2025
Set type: transcription factor
Association: target gene-transcription factor associations predicted using known transcription factor binding site motifs
Measurement: association by computational motif search
vascular endothelial zinc finger 1. Transcriptional regulatory proteins containing tandemly repeated zinc finger domains are thought to be involved in both normal and abnormal cellular proliferation and differentiation. ZNF161 is a C2H2-type zinc finger protein (Koyano-Nakagawa et al., 1994 [PubMed 8035792]). See MIM 603971 for general information on zinc finger proteins.[supplied by OMIM, Sep 2008] (NCBI Entrez Gene Database, 7716)
Link: https://ncbi.nlm.nih.gov/gene/7716

Genes (2500):
TUBGCP2, ZNF200, ENTPD8, RNF212, LRRC4B, NFATC1, SEMA6B, TTLL12, SHANK3, CT45A8, TBCD, GDF11, KLHL21, BEX2, TMEM253, TRPM4, PRR20E, PATZ1, POLR2J3, ZBTB12, TCF3, WIZ, EEFSEC, AGPAT3, NONO,
PTPRN2, NRXN2, STK32A, MIA3, HNRNPC, DHRSX, ADGRB1, KRTAP5-1, ATXN2L, USP22, CHD6, DCHS1, PANX2, XPO1, HOXC10, IGLON5, UBE2Q1, CTAG1B, ZNF787, OLFM2, USF2, VEZF1, SHANK1, TNIP2, PACSIN2,
LOXL4, SPDYE10, RUVBL1, ZBED1, HMGN1, CT45A7, RAB3B, FBXO36, ANHX, GAL3ST3, NUCKS1, COX6A2, PNCK, KRTAP5-4, TMEM255A, EHMT2, GPR153, CDC42EP5, CREBBP, RHOXF2, HCST, AKT2, FXYD7, ANKRD11, ABHD12,
ETF1, RPH3AL, SSC5D, LRFN1, POTEF, NAPB, SPG7, GINS1, LRIG1, CIZ1, CT45A10, TCEA2, ARID4B, TDRP, PTPRS, KCNH8, SCAMP2, PBX2, ELF2, ACADVL, TLE2, CDYL2, MAZ, LGALS12, DDX19B,
AARS1, ZBTB22, FKBP8, SMARCA1, KAT2A, FIGNL2, MAP3K9, ZBTB2, GUCY1A2, NOSIP, SMAD7, HCN2, CASKIN2, KCTD7, CD99L2, RNF208, VANGL2, SRRM4, KLK1, PNMA6F, ALKAL2, KLF10, PRDM10, GRIPAP1, NPIPA8,
CRACR2B, NKX2-1, SUN1, PDGFA, NAA38, GLI2, B4GALNT4, CNKSR3, KCNH2, KMT5B, UNKL, EML2, NCOA3, SLC25A23, SPIB, CBX2, GPR173, BMP2K, LOC102724428, ZDHHC11B, TCF7L2, PXDN, STRN4, NKX6-2, SAMD1,
ZBTB7A, CERS1, PPP3CA, ZNF384, CXCR3, SOX18, STX6, ULK4, SOX1, ZBTB18, C1D, GALNT9, ANP32A, PNMA6E, TSEN54, ATXN1, CHCT1, PER3, AQP5, SHD, IFITM5, KRTAP5-11, CTDSPL, FMNL3, LMNA,
MEX3A, RAPH1, TTC7A, ID2, ADGRL1, PHF23, ZNF148, ZMYM3, BAIAP2, AMH, SPAM1, TMIE, FRRS1L, LMNB2, PIM2, DLX6, PRSS33, DUX4, MAGEA1, GLB1L2, ITGA5, PHF2, PLEKHA7, POFUT2, BRD10,
RAVER1, FBXW7, RPS6KA3, SBNO1, SLIT3, TAL1, SDC4, MAP3K12, PFKL, LOC102724560, IGF2BP1, TFE3, DOCK6, NPAS4, CLASP1, WNT6, E2F2, ZNF629, DENND4A, YWHAE, EPOR, ABL2, AXIN2, PRKAR1B, TMEM59L,
TTC9B, ELFN1, PLAG1, ZFR2, S1PR2, ASAP3, TMTC4, ZNF592, STAU1, METTL27, OBSCN, RORA, RFPL3, SLC75A1, NUMA1, SLAIN1, DLK2, HOXC6, KHSRP, PPP1R9B, ADCY6, SCAF1, CLPX, MOSPD2, TRPM5,
KCNQ1, MAPK3, RSRC1, SP9, ASH1L, MSTO1, WNK1, TIGD5, WNT10A, KMT2A, EPHB2, PHF12, XKR6, ZNF644, CERS6, AEBP1, CBLN1, PITPNM3, SEPTIN6, SPSB3, SYCP2, ORC4, SLC41A1, USF3, GBX1,
MRPL38, POU6F1, PPM1F, FEM1C, CHRND, DCAF5, NEDD8, NEDD8-MDP1, GMPR2, MSI1, CARD11, HELZ2, NOTCH3, LONP1, ZNF768, SLC39A13-AS1, DOK7, DPEP2, ATOSB, C2CD4C, PLXNB2, ERLN, CHTF8, DERPC, KRTAP5-7,
KRTAP5-2, MRPL30, TMUB1, UBQLN4, ANTXR1, CEP170B, CSNK2A2, RCC2, ASMT, ATP5F1D, TRIM6-TRIM34, TULP1, FAM171A1, DOK4, KRT9, LRTOMT, LRRC51, GRIK5, HID1, ERCC8, NDUFAF2, SP7, CCDC40, HDAC5, DPEP3,
RPUSD1, ZNF846, PCSK1N, LNX1, ZNF480, DDX6, MLLT3, CACNG8, AHDC1, HDGFL3, WNT4, RFX4, PYCR2, NCALD, SYT15, SCYL1, TTC9, FAM217B, LINS1, SLITRK4, NLRP3, KLF16, IRF2BP2, B3GAT1, SH3PXD2B,
ATRX, UNC13D, SCT, PRR12, PSME4, ACYP2, LDB2, ZSWIM9, TMEM200C, SDC1, TIPE1, SHISA9, SETD5, RBM10, LRRC4, BBLN, GPSM1, RCAN1, PRICKLE1, BRSK2, ASMTL, LRRC27, CPNE7, CLSTN1, CDX1,
AUTS2, CHKB, GRIK4, HNRNPA2B1, SEL1L3, JAZF1, KCNN4, SCAI, H3-3B, FAM171A2, FLRT1, WASF1, DUSP13B, FXYD5, AFAP1, CKB, KMT2C, FBXL16, MEX3D, MEMO1, CTAG2, ANKRD36B, EPHB4, TMSB15C, BICDL2,
RCAN2, ZNF337, GNG7, CORIN, PRKCA, TMSB15B, KDM5B, DAND5, RCOR1, HSP90B1, CAMK2G, OGFOD3, FANCB, OVOL2, ZNF521, CHD3, DBN1, MED13L, FGR, FBXL3, DCAF1, NME3, PPP1R14A, METRNL, PRXL2B,
LARP6, TJP2, KLHL14, DIPK1C, NTNG2, ZNF16, BCOR, RASSF3, SHC2, RELN, FOXP1, ARHGAP35, RGL2, SCUBE1, ELAVL1, MED26, MAPKAPK2, PPP1R1A, DCUN1D3, ERI2, PPFIA2, ZBTB20, LCAT, DOCK10, CACNA1S,
AGPAT4, CDK4, COL18A1, CALY, DOCK9, EP300, TPTEP2-CSNK1E, LMX1B, DUSP8, NLGN2, BLCAP, SAMD4A, TRERF1, GNG4, CPLX1, NTN3, SNTA1, MYL9, ADD2, TMEM271, PHF21B, SFMBT1, NUAK1, CELSR3, CACNA1H,
LAGE3, GTF2IRD2B, FOXC1, ELFN2, FBN3, PEG10, SGCE, SNTG2, PNPLA3, CDC40, CEP55, ASIC4, SLC43A2, LBHD2, VPS37B, PMEPA1, HSPG2, KIAA0753, TXNDC17, SYNE3, TFAP4, RFPL2, ELL, POGZ, ANKRD36C,
KCNJ4, CLDND2, PTPRN, SLC1A4, ZNF77, DAPK3, PRKCE, ISYNA1, CTDSP2, HSPA1A, GRID1, KLK6, PPP1R1B, ANKRD44, HPN, TAF9, RAD17, AK6, KRT81, EGLN3, STX1A, MMP24, CAMKV, COG1, BHLHE41,
TSHZ3, DNMT1, YES1, SAE1, SALL1, ATG16L1, ZCCHC14, NIPBL, TOR1A, MYL6, SPPL3, SCRT1, DSCAM, SOS1, LRRC59, DNAH2, UBE2S, ARL5A, ASAP1, CACNG2, TCN2, PES1, LRRC75A, SLC20A1, MEIS3,
RRS1, BCKDK, NSD3, WNT7B, PLCB3, CKM, PPP1CC, SVIL, TOX, GREB1L, H2AB2, LGR4, MIDN, KMT2D, ELAVL3, CASTOR2, TNRC18, HNRNPR, NAPSA, COL7A1, SYNRG, SPRY4, ABCC3, DNMT3A, SLC6A12,
XKR7, HR, RSPO3, SAMD3, MAG, TMEM200A, ZNF367, SCX, CNIH2, DYRK1B, NKX2-4, PLEKHH3, PLA2G2F, PWWP2B, STK32C, NKX3-2, DRC4, CHIC1, DUSP16, CELF3, HELT, SYNGAP1, CUX1, DLGAP4, ADCY5,
MECOM, LRRFIP1, SETD1B, UTP18, BACE2, NCKAP5L, CPSF7, SDHAF2, ZFP36L1, EPB41L4B, TNFRSF4, SH3D19, AK3, ZNF395, TEX22, FSTL1, TMEM44, FXYD3, CRLF1, SLC7A3, ERO1B, UNG, PRPH2, CLCF1, UBR5,
KANSL1, LIMD2, MAX, PRRT4, MYO18A, TCL1B, CACNB1, RIPOR3, PLPP2, AKT3, FIZ1, ZIC2, RNF103-CHMP3, DPYSL4, RGS17, FAM89A, RASGRP2, CT45A5, PIEZO1, SLC35D3, CXXC1, ARF3, BCL11B, AGPAT2, MMP23B,
BLACAT1, INSM1, PPIC, C1QTNF8, SHANK2, UNC13A, TRPV4, ATXN10, TMTC1, ZNF827, MAP2K2, APP, MMP11, H4C15, KCTD9, KCNJ14, SLC17A7, EPB41L2, MSRB1, GPR52, PRND, DLGAP3, SCO2, MTRR, AP1S3,
POLR2J, GTPBP6, HEXD, IFT46, MIS12, DERL2, PPP4R1, PROSER3, HSPB6, PRR16, MYC, CFAP20, GPR162, DPYSL2, PNMA2, ILRUN, ZNF496, TUBA4B, DEFB124, TMEM256, SPOP, LHX9, KCNK13, PANK3, ID4,
RPS2, SS18L1, TNF, NCAPH2, NFE2, MIXL1, COPZ1, KLF15, SMURF2, DLL3, ZNF318, VEGFA, COLEC12, ACTN1, CD93, PPIE, SVOP, CAPZB, P2RX4, MALL, VEGFB, KCNQ3, GTPBP2, MAD2L1BP, DDAH2,
INSR, PEBP4, HES4, TMEM151B, TMEM240, GIGYF1, TOX2, PLA2R1, SOCS3, MDGA1, PBX3, MFAP4, DNMT3B, L1CAM, UBE2M, RING1, CCDC92B, KCTD15, SLC8A2, SMIM10L2B, WDR81, TRIM8, LGALS1, PRAF2, CNTFR,
BCORL1, PRSS56, ZFYVE1, NPAS2, ENO3, ZBTB9, CLOCK, SMIM17, MYBPC3, CDK6, SIX5, POTEB3, RBM24, SPNS2, GJB2, SMIM1, SAP25, TGIF2-RAB5IF, TLCD2, SOBP, GFI1, SYT2, CRTAC1, CDH22, SLC32A1,
SEMA7A, MUC5B, GAB2, CBX4, KRT24, RTN2, NAB2, GATD1, JAKMIP1, CUX2, RBFOX2, PNMA5, TMEM120A, SLC6A9, HMGCL, MKNK1, MOB3C, DBNDD1, UPP2, AP3D1, ENAH, HACD1, TTC7B, LMTK1, RFFL,
AIFM3, LSM14B, ACVR1, CASZ1, PTCH1, CERK, CACNA2D3, NCOR2, HOXC8, IER2, STX10, AJUBA, SMIM44, DUOX1, UBL4A, CDK5R2, RMND5A, SLC25A22, CFP, APCDD1, ESRP1, MOCOS, FBP1, PARD3, SIN3A,
GALNS, BEND7, PGGHG, ANP32E, MNT, GPC1, STAC2, PHF13, RAMP3, KDELR2, DACT3, HES6, ARHGDIG, SLC22A23, PRSS57, GALNT18, LCORL, BCL6B, C1QTNF5, ELMO1, STX1B, CNRIP1, PALM, CDON, FOXJ1,
IGDCC4, HIC1, SLC24A4, FAM168A, AMDHD1, ALKBH6, CHCHD10, PCSK7, WNT11, SHISA7, SH3BP4, KREMEN2, MAP1LC3B, SUMO2, C1QTNF12, MED16, CDKN2A, SORCS3, C3, SH3KBP1, KCNIP2, AMFR, SPTSSA, LTBP3, DPF1,
SYNCRIP, FAM131C, RLBP1, MYBPC2, ZNF385A, MAFG, LPAR1, PEMT, ADAMTS4, KCNJ11, VCY1B, UBXN6, SMAP2, HARBI1, DSC3, MRPL34, MCF2L, ZSWIM6, LLGL2, NBEA, F2RL3, FAM241A, GART, SV2C, LRRC49,
WRNIP1, PTHLH, PROSER2, EPB42, GEMIN7, POTEI, ZBTB39, EZH2, UNCX, GCAT, ARHGEF11, FOXP2, ELL2, INO80D, OLFM1, AMZ2, CNIH3, SEMA4G, HIPK2, LY75-CD302, COL2A1, ZNF652, MAFA, JUND, TGFA,
KRT17, HOXB9, ANKS3, ARHGAP39, DNAAF8, RHBDL1, NOL4L, BRF1, ATP4A, DOK2, TRAPPC9, PIGQ, NHLRC4, UBE2E1, BATF3, DGLUCY, CATSPERZ, KRT79, DHRS3, MAP7D2, ARFGEF1, YIPF2, TIMM29, TMEM215, MBD5,
WIPF1, RALGPS2, MYCBP2, ACVR2B, MANEAL, SOX9, H2AZ1, AMER1, HAND2, FOS, MARF1, TFDP1, ZNF362, FHIP1A, ADAMTS7, GREP1, SNED1, METRN, SPEG, TRIM33, PTPMT1, JSRP1, KCNS2, CD63, PCSK4,
ASTN2, ADCY9, KRTAP10-11, NUFIP2, CAMK1D, SH2D5, GIPC1, ZNF511, RIMS3, DDHD1, FAM110C, CCND2, CDK2AP1, ARL16, KCNH4, KNDC1, TBC1D1, MAGEA2B, LHX1, SPESP1, BARHL1, ANO9, TBC1D24, ZNF703, CHRM1,
VIPR2, KRT78, FKBP1B, EHMT1, WDR86, CHADL, UPF2, RBM15, CLINT1, ARMCX2, SIX4, EMILIN3, BRD4, RTN1, MATN1, GFPT1, CPNE2, ADAMTS8, STK39, DIPK1B, CHST9, DENND1B, CHKA, PPP1R14B, XYLT1,
HYOU1, TPPP, LCN10, UBTD2, GAMT, ANKRD60, ARHGEF25, TPSG1, CALM2, EPHA8, APCDD1L, IRF2BPL, GLIS1, USP54, DENND2D, HSPA1L, RUFY2, TMEM184A, MEX3B, SYT6, TIMP2, SLC12A7, PLA2G3, GMFG, ZZZ3,
NOTCH1, SLC6A20, CYS1, PURG, KCTD11, MYO1E, ATP2B4, GPR132, SFTPA2, PVALEF, DNAJC14, HLA-DMA, SNX4, ANKRD33B, GRIN2B, EPHA2, SLC6A4, NKX2-6, RRAGD, SSBP2, FOXL3, TRAPPC3, EFNB3, UNC5B, GMIP,
CACNG6, ZNF236, RAB20, EIF4A3, RAP1GAP, LPAR2, FADS6, YBX2, CCDC102A, PAXIP1, GNAQ, ACVR1C, HRH3, PPIP5K1, CSNK1G1, ZNF784, NYAP1, SAP130, NIPSNAP1, GPR179, MERTK, USP17L30, MSL1, TCEAL6, TSTD1,
SRCIN1, LRRC17, SDAD1, KLHL5, TMEM161A, TSEN34, CLDN9, C1QTNF6, MTCH1, CTXN1, DLG5, FNBP1, ZBTB7B, TRAPPC14, FAM219A, SYT3, SPTAN1, NCAPD3, LILRA6, CYB561, AKIP1, DENND2B, KCNK17, MARVELD1, ZNF329,
FOXP4, E2F8, LARP1, ECE1, SINHCAF, DRC11, KRI1, RTN4RL2, IL1RAPL1, CCDC157, LRWD1, SDHB, ZEB2, SFRP5, ZNF618, CAMTA2, VAMP8, GGCX, MEIOC, RRP9, AGRN, PARP3, TAC3, RAD21, PLEKHG2,
FAM9C, KDM6B, ZNF124, YPEL4, SLC12A9, TBC1D10C, RSPO1, EGR3, LRRC34, LRRIQ4, IRS2, USP27X, SOX15, RNF157, HSF4, OTOP2, SIAH3, KCNK10, HLF, PIK3R1, FLNC, SFTPC, ALOX15, LRRC37A3, KANK2,
RBM38, HCFC1, HOXB2, CDT1, TMCC1, TMSB10, MYCBPAP, MAF, TEX9, ARID5B, PRAM1, PANO1, CELA1, FKRP, ZNF653, LOC102724023, IRF8, NDE1, MAT2A, CHRNB4, PURB, ARL4C, NFAM1, IRS1, TMEM177,
MAP4, LRRC41, USP39, SLC4A7, FBXO47, PHC3, DLL4, NPIPA6, EZR, ENTPD6, A1BG, MED13, ZNF511-PRAP1, PHLDB3, DHH, MMP17, PRR22, KDELR1, IL27RA, ADGRB3, TMEM187, IGDCC3, SFTPD, STAT5A, STAC3,
SLC12A4, ADAMTS10, NACC2, ATF6B, FBXL13, FOXJ3, PKP3, GFRA2, GCNA, ACTRT3, TSPAN11, UBE2W, MTNAP1, ZNF335, TSPY10, BAZ1B, TEAD3, SNX33, GPBP1, STARD13, RHOG, CLEC14A, SRMS, HOXB3, HOXB6,
ADAM12, PHOSPHO1, POU3F3, SLC39A5, LRATD2, TREX2, RFX7, VEGFC, AJAP1, SEC16A, PDGFC, ACE, RGPD6, JAG2, PLEC, TBX6, NR2F1, DEXI, CALB2, SDC3, ANKMY1, SCARF2, ARRB1, FOXO6, FOXO1,
CPT1B, ADCY8, ZNF598, FAM163B, ANKRD65, AP4M1, PSTPIP2, NPW, IFI27L2, NCOA2, TMED1, CEBPB, PIP4K2B, NAP1L1, PIKFYVE, GPR108, REPS1, TAS1R3, STON1-GTF2A1L, SPRYD7, KDF1, MRPS24, ICAM5, GKN1, DLEU7,
FBN1, EPHA6, SLC26A1, TCF20, NCBP3, RAB6B, RNASET2, HS3ST4, TMEM86B, TAF5L, DNAAF3, URB2, TGFBRAP1, FGD1, CLIP3, FGF16, LGI2, LRRC3C, KCP, MEAF6, NTN4, CCDC24, CBX3, FNDC5, KMT2B,
CST3, DUSP4, ATP5PD, H1-0, AP1S2, FAM131B, TMC6, SAT2, NEMP1, ZDHHC20, WRN, PDLIM7, P3H3, ZMAT1, FAT4, KIF3C, PDGFRA, RADIL, NBR1, BRCA1, TNNT1, RAB22A, TSC22D1, SALL4, TMEM132B,
EPS8L3, PRRT1, THBS3, SLC24A3, AFAP1L2, EDF1, CACFD1, FGF4, TCFL5, NPPC, NEFH, ST8SIA3, ANKRD50, SH3GL1, CYTH1, ERCC2, EDA2R, MSANTD2, EIF2AK2, MUC6, HTR1D, PPHLN1, TNFRSF25, CLTCL1, LMF1,
SEC14L3, FUT7, CCND1, ANTKMT, CHCHD7, CHRM4, TNNI3, TMEM41B, ZFAND2A, TTLL9, PRAG1, SYP, RASA4, RPS6KA5, MARCKSL1, RASA4B, P3H4, TNFRSF13C, IGF1R, PTGER1, NUMBL, ATP6V1E2, NAT16, SCRT2, PLPPR3,
DAXX, TEDC2, SLFN11, CNOT12, TUBB4A, CARD10, HOXA4, RAPGEF1, SOWAHB, PEA15, TRIM46, DOCK11, PRDM12, GPRIN1, GNG12, CSNK1D, LAMC1, MISP, SLC17A5, LRRC3, TMC4, ASPG, ZNF605, CHFR, CMIP,
MBOAT2, MYO9A, SLC35B2, NINJ1, BRCC3, POMGNT2, NKAIN4, ARFGAP1, USP49, SDK2, S1PR5, RIMS2, ZFTA, GRIFIN, LY6H, CASKIN1, USP17L26, ANGPTL4, KCNB1, ZNF783, IRAK4, PUS7L, G0S2, KCNC3, COPZ2,
SOX2, RCOR2, FBXO46, PDE4C, SYT13, FGF3, NRCAM, ARCN1, TARS2, UNK, CHCHD1, ATXN7L1, OR9I1, CENPT, ANAPC13, ALKBH4, ZC3H4, TMEM239, TMEM41A, SV2A, USP34, LMCD1, TRABD2A, MLXIPL, RINT1,
ZDHHC15, SPEF1, RARG, PRKG1, ZNF732, EIF3J, CEND1, ZFP92, ANK1, WNT3A, DMPK, HCN1, NBPF20, NKIRAS1, HOXD1, NPIPA2, POU2F1, GSG1L, ADAM17, EEF1A2, NTSR2, PDE10A, LRCH1, CDCA8, MZT2B,
DRICH1, HLX, POLR2A, PCBP1, AIRIM, RBPJL, CDIP1, ARPIN-AP3S2, PDZD2, AP1G2, ARSA, PTRH1, P4HB, SMARCD2, CATSPERD, CHST1, ENTPD2, ZNF382, CCNE1, EML3, HSDL1, DNAAF1, CADM3, DLGAP2, GPR68,
UBL3, CUEDC1, RAI1, HSF5, RHEB, SUPT3H, RIPK4, BCL11A, HOXA1, RGS11, TFB1M, RFX3, ADM2, ATP6V1C2, DTNBP1, KLHL26, PNKP, RFTN1, TNNT3, FTL, HOOK1, SHOX2, HFM1, DUSP10, IRF2,
RPL29, MACO1, GLTP, DISC1, FAM25G, REEP6, PSD2, PCDH1, FGF21, C2CD2, FRMD4B, CEP72, SNAI1, KCNA4, COIL, GRIA3, IPO8, PTPN9, PIPOX, ZBTB45, RENBP, GNPDA2, RFT1, PPA2, RILPL1,
IL11, TFAP2A, RXRA, TMEM175, GAK, RGS9BP, TPTE, STRN3, ERICH1, GRM2, NMNAT3, FBXO5, ZER1, RALGDS, VAV1, KLF1, PHF21A, IL17F, COMMD3-BMI1, ZNF524, CAMK2N2, IL18BP, EPN1, ZFHX3, POTEE,
HOXA13, TOM1L2, CHN1, LRRC32, UNC119B, ARHGDIA, DRC3, SBF2, MKNK2, PKD1, PPP1R3B, R3HDM2, TUBB2A, STMN1, TBXA2R, BAIAP3, PTPN5, ATP8B3, ATP8B2, SLC30A1, EGFL7, ADCYAP1R1, USH1G, TRIP10, AK7,
MAOB, CTIF, PARD6G, MCM7, TNFSF14, PITPNM2, PPM1J, CADM4, MINDY4, CTNNAL1, MPDU1, SCN1B, GADD45B, PCYT2, LAPTM4A, ADCY7, NPPA, ZHX3, ONECUT2, MMP9, FGF11, REEP1, HOXD10, SSH1, RNF39,
SCAF4, MAGI2, TKFC, SLC7A14, MARCHF4, EFS, BOLA2B, DAGLB, CALR, CD24, CGB7, FLNA, TMCC3, PIP4K2A, LOXL3, SPPL2A, NT5C, BCL7C, ZNF500, ARHGEF40, SLC2A1, SLC38A2, FCHSD2, ALKBH2, RASGRP4,
FGF19, ANXA6, ANPEP, TGFB1, CACNA1E, PMF1-BGLAP, GAS7, ASIC1, SLC25A1, ELOB, TAFA5, PALM3, HOXB1, SLC44A4, AP2S1, MS4A4A, GINS4, PABPC1L2B, TRAPPC1, FZD10, TMBIM6, SLC29A2, ZFHX2, CNTROB, RASGEF1C,
NRG3, TFCP2, GPRC5B, SHKBP1, SLC43A1, PLK5, PRSS36, TTLL6, SLC16A6, CBLN3, PHIP, CFAP410, WFDC5, ARR3, APOB, SHOX, PCGF1, PKMYT1, NRAS, BTC, WASL, C1QL3, NFKBIA, VGF, PPAN-P2RY11,
APOE, SUFU, SPNS3, DMWD, EPHB3, PRPS2, ZBTB46, KAT6B, CADM1, PTGR3, ELAPOR2, SLC25A29, ANKRD18A, MAGEA3, SHROOM1, DUSP13A, FBXL14, TMEM61, SLITRK3, FLT4, MB21D2, CDK19, RAB3A, CDKN2D, DHCR24,
LAMTOR3, IFI30, CEP131, MYH7, FXR2, PPP2R2A, HRURF, HUNK, IL20RA, BAG6, PRIMA1, ETV6, CCDC38, GALK1, PRR5-ARHGAP8, KLF6, IRX1, SHFL, MTCL2, ANKRD13B, PPP1R3F, ANKRD16, PIP5K1C, OPA3, FAM181B,
NR3C2, ELOVL2, CYBA, PGBD5, VPS26B, TNS3, FGFR2, CORO1B, LAMA5, BSPH1, HDAC7, DTNB, ADAMTS20, HBP1, YAF2, CRELD2, GOPC, NALCN, TNNI2, ISM1, NXPH4, SOX8, TLE4, FKBP5, IQANK1,
PDIA2, P2RX5, MFSD6L, RP9, CDK17, SMIM7, LRFN2, TNFRSF14, BBS9, ERI3, TIMM13, DIPK2A, PDXK, NFKBIE, TSPAN31, NXN, CHD1, SYT7, TAGLN2, ZNF513, AOC3, HMGA1, STAT3, BTBD2, SCRN1,
ARHGAP23, SVIP, TMEM54, NKD1, PCBD1, PYDC1, ARMCX6, SLC34A3, CACNA1G, TGFBR3L, MEGF11, UPK2, FKBP10, CLMN, SKI, PTGIS, GOLT1A, CTDSP1, FST, COL8A2, MELTF, ABI3, NLRC5, NR4A2, HBEGF,
NOVA2, EDEM3, GAS1, SP8, DHX15, PUM1, IRX3, MROH6, STKLD1, COPS7B, SOX5, ZIC4, UBXN7, CREB3L4, SAMD14, EEF1AKMT2, LYPD2, TH, HCRT, CTF1, MBOAT7, KRT18, KCNC2, CACNG7, SH2B2,
SLC1A7, INTS15, CCDC8, EGFL8, TXN2, FAM193A, KRT76, ERFE, BCL3, SLC38A8, ONECUT3, LRP6, TIGD2, FAM13A, MRPL14, DMTN, KLK5, AKT1, LRRC24, REV1, STX18, LRRC23, NTF4, ANKS6, CCDC85C,
SLC9A3, RNF228, SEMA5A, LOC390937, DDTL, PSMD13, CYTH3, ALS2CL, CYP26B1, SIRT3, USP12, GNG13, SCMH1, MEGF6, DIDO1, FGFR3, PAX7, TMPRSS9, BCL2L1, PGM3, EGFLAM, INHBB, MOB1A, EBF4, DESI2,
TMEM160, AURKAIP1, SCGB1C2, PKDCC, RAB11FIP3, LAMA1, SMAD9, GAPDH, RBM14-RBM4, TVP23C-CDRT4, INHBE, ARL8A, ABO, POLGARF, WNT7A, TMEM181, POLR1D, H2BC6, GNPDA1, SCN5A, USP17L25, RALGPS1, DPY19L4, KCNE4, CD200,
PITHD1, ZNF296, TTLL3, YLPM1, RPLP1, PPIG, PPP1R10, IFNGR1, ZNF547, RBFA, SHB, LMAN2L, GAS2L2, WDR43, VAPB, OPN1LW, VAMP2, LSM1, CETN3, HNRNPLL, UCMA, ITGA1, PELO, GDPD2, ZNF704,
PRDM2, GYS1, HMX3, RUVBL2, ZBTB4, DOK6, GRAMD4, PPP1R2B, CD302, IKZF3, LFNG, PLXNB1, INPP1, FAM193B, PPP4R2, MAMSTR, ALX4, FBXO11, CACUL1, CPSF6, SLC45A3, DHFR, EFHD2, EMP2, RSBN1,
RUMY1, MLF2, CLCN6, PRDM15, MTHFR, MUSTN1, SIGLEC14, BRWD3, MAPK11, ADAMTS16, NR2C2, PDS5A, ZNF529, CD8B2, CDC37, WNK3, KIF16B, CCL19, PREX1, SMYD3, FES, GABARAP, RNF130, TMEM218, CNN1,
TBX10, MAGI3, VARS1, RPL7A, ADGRF3, TUBB8, MED22, ADAM19, RND1, GABRE, ZKSCAN1, DENND4C, CTTNBP2, UST, CELF5, GLS2, KCNQ2, BEND2, ZFHX4, CBFA2T3, SGSH, WAS, MTMR11, UFL1, FAIM2,
SCD5, TBXAS1, GTPBP10, ZFP36L2, ATF7, LRFN4, DMXL2, SOCS4, HSPA5, DDX23, S100A2, MTX1, SUPT5H, VWA1, CNPPD1, IGF2BP2, AMELY, RASSF1, ZNF503, GRID2, NALF1, FAM236C, FRS2, PGA4, PGA5,
RPS20, KLHL22, SH3BP5L, METAP2, SUGT1, YPEL2, OTP, TAF1, LIN28A, SLITRK1, ZNF687, HOXC11, SKA2, PYY, NAGS, DICER1, SRPX, RNGTT, CDK20, TMEM65, TMEM150C, ALAD, KCNH3, KLF13, TMEM237,
THOC6, NKX6-3, ZNF141, NRBP2, KRT73, ZNF467, EXPH5, ABLIM1, ADAP1, PFN3, RPP25L, SLC52A2, CDHR5, TMEM132D, PTPRZ1, CCDC6, HOMER1, GRHL1, CADPS, PRKCZ, PSME2, CDC42BPG, MMP24OS, CNMD, CIMAP3,
SLC4A1, RAPSN, ADAMTS6, TPBGL, ATP9A, ANKRD28, SAMD4B, SIGLEC16, RASGRP1, THTPA, SPTBN1, FAM120A, NRG2, FOXL2NB, SFXN3, LRRC37B, BACE1, FOXL2, SRSF4, FRMD3, ULBP3, CDC50A, PCMTD1, ZNF442, TYROBP,
MPC1, HNRNPF, SP140L, CDC42EP4, NTN5, TCEA3, PIANP, SMG1, ASCL1, GK, SLC22A6, FBXL15, AIRE, RAB25, SHISA2, SGK3, BNIP3, COL4A1, KCNAB3, SLC12A5, BCAM, BNC1, KDSR-DT, EIF4E1B, IP6K1,
SNCB, LYL1, KIF21B, HS3ST3A1, FNIP2, LRIG3, RASGRF1, DGKE, ETV2, PGAP3, TELO2, SCYL3, SLC9A7, ADGRB2, GPR139, ABR, TPRG1L, PHF5A, CDH20, HMGCS1, AKIRIN1, NRN1L, POLR1A, KRT75, SUSD6,
SOX10, GPR3, PRR36, UBE2R2, STK10, TSNAXIP1, TASP1, CABP1, PSORS1C2, PLXNA2, MINK1, PER1, SPIDR, SPOCK3, MFSD2B, IFNGR2, SLC1A2, ALPG, WDCP, H3C13, RAB4A-AS1, BRME1, N4BP2L1, DYNLL1, TTLL10,
SEZ6L2, TIE1, STX5, ZNF433, ELOC, CHST15, SDHA, NATD1, BPTF, MAGEA8, CCDC127, ARPC5, SSTR5, MACROH2A1, ADAM10, MYOD1, TYK2, PARP1, WLS, SH3BP2, KASH5, HAPSTR1, CIMAP1B, MLLT6, NEXMIF,
TTBK2, ADM5, SLFN5, ZNF343, PRSS50, AGO2, MEGF8, TRAM2, MCFD2, CCKAR, MYDGF, PLD6, PTF1A, FSTL3, FGF18, TCF7, TRMT61A, OBP2B, ARHGAP17, H3C7, FOXN1, EDC3, INTS12, NBPF10, MYO5A,
ABAT, TP53BP2, SMAGP, TMEM221, CENPV, ATP2A3, ARHGAP32, ALK, TSSK3, CDK2, RASAL1, PRR5, HSPA8, TMEM121B, DHX36, ZNF692, CD151, SSTR4, CXCL16, DONSON, PLCD1, AP5B1, HNRNPL, ST6GAL2, CD59,
OTUD7A, KRT10, GSAP, PSMB10, PPP1R3G, NTAN1, NABP2, SYDE2, SLC16A11, PIGW, BIK, CDK9, GNB1L, SLC25A2, RTL10, PLIN3, FXYD6-FXYD2, TTC28, SPRED1, MUC17, NAALADL1, KANK3, ADAM23, ZFP36, BCL7B,
DUSP15, TANGO2, NKRF, WEE2, PPIL6, CSK, DUSP5, DENND11, DUSP29, KRABD3, MYLK2, MXRA7, TRAK1, RICTOR, HELZ, HNRNPD, PXMP2, KRT14, RTN4RL1, ACAP2, MAP3K5, DGKD, TSHZ2, STOML1, EHBP1L1,
PML, ASPDH, JOSD2, TNFSF12-TNFSF13, PDE9A, C1QL4, NHSL1, VDAC1, PDE4A, ZNF70, HDDC3, PUS1, SPDEF, FLOT2, SURF4, ELMO3, NDST1, ZIC1, RBM47, CWC25, RNASEH2A, ZNF275, TRPC4AP, GRB10, CSNK1G2,
VPS37A, HOXD13, TCF15, PITX3, TOP2B, EPHB6, MPP3, TP53TG5, IGF2BP3, TNFSF13, TMEM243, ADA, GNL1, RPS10, ISG15, LGALS7B, PACSIN1, PPP2R2D, RPS10-NUDT3, TEX54, COPB1, OCIAD2, SLC27A6, TET3, USP13,
OSBPL8, KATNAL2, HDHD3, FAR2, TMEM119, DISP3, USP9X, KCTD19, SLC25A37, LRRC36, FZD5, NCCRP1, NEUROG2, HP1BP3, COL16A1, MICALL2, DDN, ESRRG, SMOC2, TBX21, ACTL6B, BNC2, DIPK1A, MAN2B1, TSC22D3,
WDR83, ADI1, HRNR, SYCE1, SDR42E1, RIMKLA, LLGL1, TMEM210, FAM9A, PEAR1, SIK3, RAD23B, TIMM17B, TMEM229A, PTCHD1, PCDH11X, PCDH11Y, CNTN4, KIAA1549L, ALPK1, ELOVL6, RNASEH2C, MRPL11, DACT2, ABHD8,
DCP1B, MAGEA4, SRSF1, ART5, LIF, HS3ST6, ELMOD1, GPR158, FOXQ1, ZDHHC11, TRIO, STYK1, RETREG3, ERG28, ETV3L, TRIB1, XKR5, HSD17B14, RAET1E, CBX7, TBC1D2B, COPG2, SH2D7, TMEM141, FBH1,
TP53I3, ZFR, RMI1, ATXN7L3, GPR4, ALG12, STK24, CFAP90, SIVA1, EEPD1, EPHA10, GP1BB, MSMO1, SPATA2L, PANK4, TCF19, SAMD10, CCHCR1, LPCAT4, KIAA0319L, MYOZ3, SMCO4, RNF216, NPFF, ASPNAT
